# social phobia

Organism: Drosophila melanogaster
Source: Alliance of Genome Resources disease annotations
Evidence codes: IEA electronic annotation

A phobic disorder that involves social anxiety occurring only in specific public or social situations, interactions with others or being evaluated or scrutinized by other people.

Associated genes (1):
- Nrx-IV (Neurexin IV): implicated via orthology, IEA based on CNTNAP2 (Hsa)

Identifier: DOID:11257
Synonyms: social anxiety disorder; social anxiety disorders; social evaluation fear; social evaluation phobia; social phobias; sociophobia
Parent terms: is a phobic disorder
